Organism: Mus musculus
Source: miEAA, miRWalk GO mature

microRNAs (6):
mmu-miR-541-5p, mmu-mir-100, mmu-miR-15a-5p, mmu-miR-7b-5p, mmu-miR-301b-3p, mmu-miR-181a-5p

microRNA set: GO0043200 response to amino acid stimulus
